# cochlear hair cell ribbon synapse (GO:0098683)

Organism: Mus musculus
Source: miEAA, GO Annotations indirect mature

microRNAs (29):
mmu-miR-101a-3p mmu-miR-101b-3p mmu-miR-144-3p mmu-miR-1b-5p mmu-miR-218-5p mmu-miR-24-3p mmu-miR-297b-3p mmu-miR-324-3p mmu-miR-329-3p mmu-miR-342-3p mmu-miR-362-3p mmu-miR-362-5p mmu-miR-377-3p mmu-miR-425-5p mmu-miR-466a-3p mmu-miR-466b-3p mmu-miR-466c-3p mmu-miR-466d-3p mmu-miR-466e-3p mmu-miR-466f-3p mmu-miR-466h-3p mmu-miR-466i-3p mmu-miR-466m-3p mmu-miR-466o-3p mmu-miR-466p-3p
mmu-miR-467g mmu-miR-5119 mmu-miR-758-3p mmu-miR-9-5p
